Disease: NEURODEGENERATION, CHILDHOOD-ONSET, WITH PROGRESSIVE MICROCEPHALY
Species: Rattus norvegicus
Database: Rat Genome Database disease ontology annotations
Description: This disease is an autosomal recessive neurodevelopmental disorder characterized by global developmental delay apparent from infancy. The phenotype is highly variable.
Identifier: DOID:9000359
Synonyms: childhood-onset neurodegeneration with progressive microcephaly; CONPM
Parent terms: is a microcephaly; is a neurodegenerative disease
Evidence codes: ISO sequence orthology

Genes annotated directly (1):
- Dtymk (deoxythymidylate kinase): ISO from OMIM; ISO from ClinVar PMID:25741868
